Organism: Homo sapiens
Source: ChEA3, ReMap ChIP-seq library
Content: genes near the strongest ChIP-seq peaks of the factor, merged over experiments

Putative targets (1454):
CIRBP, MIDN, CIRBP-AS1, ATP5F1D, CBARP, FAM174C, IER2, STX10, MALAT1, MIR3188, JUND, IQCN, RARA-AS1, EFNA2, IER3-AS1, IER3, FLOT1, MT-TS1, MT-TD, MT-CO2, MT-TK, MT-ATP8, MT-ATP6, MT-CO1, MT-TY,
MT-TC, MT-TN, MT-TA, MT-TW, MT-CO3, MT-ND2, MT-TM, MT-TQ, MT-TG, MT-ND3, MT-TI, RN7SL353P, MT-TR, MT-ND4L, MT-ND1, MT-ND4, MT-TL1, MT-TH, MT-TS2, MT-TL2, MT-ND5, MT-RNR2, MT-TV, MT-RNR1, MT-TF,
MT-ND6, MT-TE, MT-CYB, BHLHE40-AS1, BHLHE40, HIC1, IRF2BPL, KLF16, MIR6787, LINC02288, MT-TT, EFEMP2, MT-TP, ZNF784, ID1, ZNF580, MIR3193, CFL1, ZNF581, PER1, KDM6B, NR1D1, CTSW, SLC16A3, MUS81,
TUBB, HCG20, CCDC106, MIR212, JUNB, SCYL1, MIR5684, MIR132, IRF2BP2, TCEA2, SOX18, RARA, NEAT1, SOCS3, MIR21, GPX4, MDC1, POLR2E, VAMP2, RNU6-450P, FIBP, MIR6883, TMEM88, CCDC85B, ZBTB7B,
PLEKHG2, MIR6088, RNU6-384P, MIR4530, BMF-AS1, HES1, H3C2, H4C2, REXO1, H2AC4, LINC01348, PRDX2, ZFP36, CYB5D1, PTMA, GADD45B, NR2F6, MIR26B, CTDSP1, DUSP1, MIR4316, SMAD3, NANOS3, RN7SL236P, CD74,
AMPD3, LENEP, LINC01775, SNORD118, SREBF1, MIR1244-1, BCL3, C20orf204, TRIM7, ACTB, MSL1, OVCA2, MIR5188, ZFP36L2, SERPINE1, ADM, SMAD7, ABALON, UBC, LINC01126, GLIS2, PIM3, FBXL18, H4C1, NACC1,
MIR33B, GASAL1, TMEM107, MIR6777, HM13-AS1, BMF, UPK2, U2AF2, ZNF3, H2BC3, MIR612, BCL9L, ASPSCR1, SLC34A3, OCEL1, P2RY11, LINC01962, MIR22HG, TRMT1, RHOF, DUSP6, RNASEH2A, H3C1, WDR81, MIR6821,
H3C3, COPS6, SNORD105B, MIR3189, BCL2L1, LMNB2, LINC01089, LINC01629, RNF224, TUBB4B, ZFP36L1, GDF15, CYSRT1, TLCD1, WDR90, SETD1B, SNORD105, LRRC25, LINC00184, HSP90AB1, PPAN, PPAN-P2RY11, GLIS2-AS1, ARID3A, MCRIP2,
TRAF4, NEK8, METTL26, MIR25, ID3, RNF208, LSM4, MIR93, FOSL1, MIR106B, H3C4, RN7SL215P, CSNK1D, HLA-DMA, H2AC7, MIR22, FLAD1, H2BC7, TRIM41, BRD2, MKNK2, MIR4638, RPS2, SNHG9, SNORA78,
RNF151, TBL3, CD151, ANGPTL6, H4C5, MIR4492, PGS1, MIR5787, MIR8085, SNORA64, CCDC57, SNORA10, HEXIM1, ARHGAP45, NOXO1, GFER, GNAI2, SSBP4, POLR2L, TSPAN4, CRACR2B, H1-1, EIF3G, H4C4, PIM1,
RNU6-2, SNORD4B, LTBP3, TMEM259, CNN2, NDUFB10, SNORD42A, FBRS, ZNF775, MIR23A, MIR4647, LINC02453, LTA, DHRS3, MIR27A, TNF, AP4M1, SEPTIN9, MIR24-2, ECH1, MIR4745, MCM7, HEXIM2, MIR3187, TP53INP2,
ZNF865, SNORD4A, EXOC3L4, MDC1-AS1, MRPL4, RN7SL688P, RPL3L, TLCD2, MIR6813, CIMIP2A, CDC42EP4, WFIKKN1, SYNGR3, ARFRP1, IL40, RNU6-927P, CDC42BPG, PFN1, LIME1, MIR181C, ZGPAT, LAMA5, MIR181D, PNPLA2, PPP1R9B,
SPAG7, ERF, FOSB, RN7SL391P, SLC35B2, GJD3, ABHD17A, PTBP1, ENO3, BORCS6, ABCA7, MIR4258, SNX17, EIF2B4, GIGYF1, H2BC8, TNFRSF1A, SNORD42B, RPS16, ICAM1, H2AC8, H1-2, MIR6864, SUPT5H, LTB,
CKS1B, TNRC18, HNRNPL, MIR6865, KLF6, SHC1, IRF2BP1, USE1, MIR636, PRR14, SRSF2, MFSD11, HS1BP3-IT1, PLCD3, HMGN4, SLC2A4RG, RN7SL356P, PRR7-AS1, CIC, STPG3, NOTUM, RPL23A, RECQL4, LRRC45, LRRC14,
ACBD4, TMC6, ATP6V1G2, ZNF513, SLC33A2, PAM16, SERPINF2, SBF2, SNHG16, SYNJ2-IT1, LASP1, ZNRD2-DT, ZNRD2, CENPX, SNORD1C, HNRNPA1, CBX5, TMBIM1, CHKA, NFKBIL1, PRR7, FSCN1, FIZ1, ATP6V1G2-DDX39B, POP7,
RAB34, SNORD1B, PIGU, GSK3A, RGS19, BAG6, FAM89B, SNORD1A, TMC8, PPP4C, APOM, HIVEP1, MIR200CHG, STPG3-AS1, OPRL1, RNF181, LBX2, LBX2-AS1, USP39, MIR200C, VASN, TMEM150A, LINC00677, FLNB-AS1, SEMA3B-AS1,
GRB7, VIL1, MIR141, TNFAIP2, MIR4734, SEMA3B, TMPO, RHOT2, MIR548H2, KISS1R, PCGF1, NDUFV1, NDUFV1-DT, LST1, SKIL, MIEN1, METTL23, JMJD6, C6orf47-AS1, SNORA52, WDR18, CYGB, NELFB, MLLT6, AP3D1,
RPL18, DOT1L, NDOR1, SPHK2, TMEM203, PCNA, CDS2, TMPO-AS1, GRIN3B, TBX6, CCR7, PTPN6, RNU6-416P, TLX2, VAMP5, MIR155, PRM1, EPHA2, MIR1288, GTF3C2, SLC27A5, C6orf47, ZNF524, EHBP1L1, SLC25A19,
SLC38A3, ISYNA1, SOX12, ARHGEF16, ZNF512B, TPRN, LRRC24, RNU7-1, COL9A3, ITGA3, RPS21, H3C6, RNU6-993P, GPT, PRM2, PIDD1, ALDOA, PLXNB2, RPLP2, FOXN3-AS1, ABCA1, SYNJ2, XBP1, SCARNA12, PRM3,
ZMIZ1, DDX39B, RNU6-1238P, ANXA2, DDX39B-AS1, HM13, APOC1, C2orf68, C12orf57, TNP2, TRIP10, DBP, CD79A, GPR108, AHNAK, SPRED2, RN7SL473P, RAC3, PLPPR3, MIR6791, ANGPTL4, ZMIZ1-AS1, NFE2, GNB2, OGFR-AS1,
SACK1E, COPZ1, BTBD2, MYH9, CPT1A, PRRT2, MED29, RN7SL600P, HES7, SMARCD2, MSRB1, TRNP1, RN7SL513P, PAF1, MAZ, OGFR, LTBR, AGRN, MIR4728, RPS19BP1, FGFR3, DPH1, ATF4, SH3BP1, NRM,
SAMD10, MIR6835, MIR4505, RNU7-195P, MGAT4B, SNORD84, SAMD14, ZNF646, ZNF668, ARHGEF1, PAGR1, SQSTM1, UQCRHL, PHB2, H2BC6, APOE, C8orf82, ZMYND8, EMG1, UCKL1, HMGA1, CSNK2B, CCDC142, NFKBIE, SGCA,
RHBDL1, SIPA1, C3, REPIN1, PRPF6, TTC31, SLC25A11, MIR6797, PPP1R18, PGPEP1, TNFRSF6B, RN7SL237P, RNF167, MAPKAPK3, ISG15, TMEM230, GSN-AS1, MIR7850, CISH, FSTL3, ARHGEF40, RNF126, YPEL3, SMIM29, MVP,
FASN, PCK1, APOC3, GPANK1, MIR1915HG, NDRG2, SAP25, SHFL, ADAMTSL4-AS1, BCL6, CDCA4, R3HDM4, MLLT10, LBHD2, LINC01970, MIR6872, BBC3, SLC11A1, HES4, ATXN1, LIN7B, MIR1915, MIR4690, SKIDA1, SDC4,
MRPS23, SOCS1, H4C9, FBXO31, SYNGR2, TTYH3, MIR6747, ORMDL3, MIR3190, TBC1D10C, GABARAP, PHF23, IGF2BP1, TFEB, PRSS53, MYLIP, ITGB7, MIR4489, NUDT8, SEMA4A, RN7SL121P, DQX1, TRIM47, CBLC, DNMT1,
E2F1, EEF1G, S1PR2, AZU1, RNU7-124P, MAP1LC3B, IER5, DDIT4-AS1, AMDHD2, ACP2, RNASE8, NCR3, SLC25A39, LAMA5-AS1, FOXA3, ACTG1, LINC01836, DDIT4, TSEN54, MIR7108, NR1H3, SLC38A2, MRGBP, LRMDA, DEPP1,
MNT, STUB1, DVL2, EFNA1, H2AC11, OLMALINC, DCXR, LKAAEAR1, H2BC11, SCNN1A, CASKIN2, NBEAL2, MIR6513, MIR4651, MIR4726, MIR4322, EHD1, AURKAIP1, CLDN6, TNFRSF12A, ABHD14A-ACY1, SYMPK, SLC25A29, DBN1, ACY1,
APOA4, ABHD14B, MIR345, LLGL2, USP3, UCKL1-AS1, C11orf68, CDK3, ZNF598, FRMD8, APOA1-AS, DRAP1, ERCC1, NPW, PCBP4, DAZAP1, CSK, PYGO2, CCNL1, ACOX1, MIR4257, JMJD8, MIR1229, TEN1-CDK3, TEN1,
H2BC5, PROCA1, CLDN9, CXXC5-AS1, GAMT, GAPDH, CCNL2, DYNLT1, LINC01770, CDC34, CLCF1, SF3A2, ELP5, TMEM250, ITGB1, VWA1, H1-3, CEMP1, RN7SL657P, MIR6789, PLEKHJ1, H2BC12, MDS2, MRPL20, PHF19,
RN7SL636P, C8orf58, GSDMB, MCL1, TNFRSF13C, MIR3178, UBALD2, THOC6, CTDNEP1, SLC29A1, H2AC12, MIR6832, SYTL3, NAGLU, SETD1A, HTRA2, NFKBIA, JADE2, RN7SL523P, HCFC1R1, TMEM278, ATP6V0C, MIR4513, VKORC1, RUNDC3A-AS1,
MIR324, SRXN1, FTH1, KLF9, APOA1, CD7, TLCD3B, MIR3143, KDF1, CXXC5, LINC00880, LINC00899, H1-4, EPO, MIR3148, PDLIM1, HSD17B1, CNPY4, H1-10-AS1, MIR1227, GPRC5C, HIVEP2, AUP1, MIRLET7B, ZSCAN21,
CPSF1, ANKRD65, ZNF367, MIR4763, CISD3, TAF6, HCG11, C19orf73, BABAM1, AXIN2, GLRX5, PANDAR, ABHD14A, UBTF, SCARNA13, DLG4, ADAMTSL4, TMEM151B, PPFIA3, SERTAD1, MIRLET7A3, ALOXE3, LINC01977, SPACA4, CDKN1A,
CTDSP2, GSE1, H1-10, AMH, CCDC12, SH2B3, MIR6775, KANK3, SCARB1, GRK2, LINC00963, AHCY, SNHG10, MRPL53, RMI2, RNU5E-1, MIR4321, MDM2, LY6G5B, H4C8, LINC01173, PRR34-AS1, MIR192, RNU5E-4P, MIRLET7BHG,
ZNF217, AURKB, SLC39A4, CLIC1, GNAT1, PRR34, ST3GAL2, TUT1, REC8, SLC25A45, NDUFS7, MSH5, MIR194-2, WDR24, MSH5-SAPCD1, RN7SL219P, RNA5SP440, FLNB, CA11, SEPTIN1, NRSN2, EPOP, RFC2, DUSP9, SNORD117,
LZTS2, ZNF316, PDE4C, MIR378I, P4HB, LSMEM2, MIDEAS, CEACAM16, RPS19, TPX2, NRSN2-AS1, ZNF436, MIR6730, ZNF436-AS1, DDIT3, TICAM1, MBD6, SLC25A6, RASSF7, FAM50B, CABLES2, TRAPPC5, LMNTD2, MIR616, ICAM4,
GSTP1, MIR3619, CARINH, ZBTB45, SERTAD3, PIEZO1, TIMM13, LINC02139, SLC25A47, ZNF771, FSCN2, H4C6, FTL, RFFL, CCAR2, MXRA8, RN7SL734P, PRCD, TCF7, LTC4S, MIR6849, PLIN2, MIR1234, H1-0, DLGAP1-AS2,
MIR155HG, FBXO24, ACADVL, ARHGDIA, BCL2L12, RPS15, SACK1C, PDXP, CHD9, SLC50A1, MYMX, JUN, MIR661, CTSZ, BCAS4, MIF4GD, FKBP5, IRF3, ZNF827, CAMTA2, SNORA38, ORAI3, JUN-DT, APC2, TFAP4,
COX4I2, IPO4, DNAJC22, SKI, AP2S1, H4C13, PI4KB, SNORD96A, GCAT, COASY, ELK4, MIR210HG, SLC25A22, RN7SL541P, MIR210, PRRC2A, CTF1, KIF22, H3C11, TOMM40, PPARA, FOXP1-IT1, GGA1, TMEM72-AS1, RAB8A,
MIR939, MIR1199, SRCAP, MIR194-2HG, RTN4RL1, FOXP1, TPGS1, CDK6, ACTL6B, RNU5F-1, RPL29, BCL7C, RPS14, LINC00887, RASSF4, CD68, SNX32, NTRAS, PHRF1, CELSR3, DENND6B, MISP3, BCKDK, CREB3L2, IRF9,
MXRA7, ATP5MGL, DDAH2, LRCH4, RN7SKP198, METTL27, PNKD, SLC7A6, RNU6-502P, MIR762, MIR6782, LINC02585, PTP4A2, PANO1, AAMP, DCTPP1, AKR1D1, SCAF1, MCEMP1, MPDU1, CCDC9, RNU6-236P, H2BC4, NUAK2, ROCK2,
H2AC6, IGFBP6, FTSJ3, IZUMO4, RNASE4, PRR19, ANG, SECTM1, RNU5D-1, SPATS2, SNORD95, NQO2, LINC01011, GIT1, NEURL2, TRIB3, RNF10, RN7SL126P, RELA, ZNF213-AS1, GZMM, COQ5, MIR589, DLEU2, TAT,
C19orf67, RNASE11, SNORA67, RN7SL105P, FBXL19, H4C7, FOXO3, MOB3A, EEF1A1, MIR3692, SNHG29, RN7SL525P, C11orf24, CBX4, MYPOP, SNORA80C, FBXL19-AS1, NECAB3, SOAT2, SNORD49B, ZNF503, LINC01991, ITGB1-DT, MIR6758, PCBP1-AS1,
TGFBI, SNORD49A, COL18A1-AS1, RNU12, TRIM8, MOGS, OAZ1, MIR6879, TRIM28, LYL1, MMD, LINC00106, ASXL1, CTSA, MIR4648, GRN, AP3M2, JSRP1, CCN2, C2orf72, SUPT4H1, SNORD10, POLDIP3, ZNF503-AS2, RUNDC3A,
TENT5B, H2BC10, BAX, LRRC3C, LNPEP, SNX15, MTA2, SRCIN1, SNORD65, PDPK1, VEGFA, RPL36AL, RNU6-287P, DLGAP1-AS1, MGAT2, ZNF48, GALK1, TYMP, H3C7, RRAS, ETFB, RDH5, KRT18, ARMC12, EML3,
ROM1, LINC01714, SACK1C-AS1, ARSB, ALAD, H3C8, SNORA108, TJP3, RN7SL693P, H1-5, TEDC1, ANKRD13B, TMEM91, PAFAH1B3, MIR4793, MAFK, ICAM5, MTSS1, MICOS13, MTSS2, EIF6, RNU6-97P, ARL2-SNX15, RNU6-23P, RNA5SP383,
HSD11B1L, ARL2, MYADML2, CRABP2, NACC2, COL11A2, GBA1, TM7SF2, DPP4, GPC6, H2BC9, APOC4, APOC4-APOC2, MRPL43, CARNS1, SAMD1, HSD3B7, SCO2, TWNK, ENO1-AS1, CSAD, ENO1, LINC01637, TMA7, CCDC51,
CIMAP1B, AGFG2, ZNF740, WBP2, RNU6-971P, IRF7, ZBTB7A, RNY4P10, MIR4639, SNORA48, ITGA7, CLDN7, BLOC1S1, RN7SL385P, CDKN2D, SPATA25, AIF1, TM9SF1, CRIP1, PCBP1, KRT8, TRIM65, TUBB1, CDC73, ACTN1,
PRMT1, SLC39A7, EXD3, CASC3, NOXA1, RNU6-453P, NOL4L-DT, DHX8, SPATA2L, CD63, FBXL16, RXRB, SMG9, LINC01814, TGFB1, BCAR1, IGF2BP3, MLX, PPP1R27, LINC00324, MIR3175, ACTN1-DT, UPK3A, SDC1, PKN3,
MYL11, LINC00671, GP1BA, NR1D2, KRI1, NUTF2, PSMC5, CDK5, RNU6-304P, CDHR5, DDB2, SEPHS2, LINC01843, IFI35, E2F3, TBC1D10B, PIGO, TRAM2, MCRIP1, SCT, THAP11, METTL25B, LIN37, ZNF213, NKIRAS1,
FLYWCH2, ISG20L2, SCAP, SERPINF1, PLEKHG6, RNU6ATAC18P, TRAM2-AS1, RNASE7, PPP1R15B, CDC25B, SLC4A2, CENPB, ATRIP, CENPT, DUS1L, HECTD1, EIF4A1, STX16, SLC25A25-AS1, CHD2, WBP1, ADORA2A-AS1, TMEM86B, MIR4999, ZNHIT2,
RN7SL390P, SMLR1, DRD4, PLTP, UPP1, SCD, STX16-NPEPL1, IL21R-AS1, CBX8, NIBAN2, MID1IP1-AS1, CLDND2, SNRPD3, G6PC1, MIR3142HG, FAM222A, PTMS, MIR6804, RNU1-7P, SCRT1, GUCD1, ADCK5, H2AC16, DHX16, MLF2,
DPM3, RAB11B, MBLAC1, UPB1, MIR4736, ESRRA, SOX15, TRMT112, PRDX5, TMEM212, FCER2, VPS9D1-AS1, SPRYD3, IRF1, CDT1, SSNA1, ENTPD8, ZCCHC3, H3C12, RNA5SP448, TBX10, H2AC17, MIR1293, HMCES, PRPSAP1,
PPM1G, RPL23, ANAPC2, RNU6-1043P, PLA2G15, TBC1D22A, PTBP3, RPL27, TGM2, CDC6, RN7SL444P, RAB11B-AS1, CEBPA, H2BC17, HERPUD1, MGRN1, MID1IP1, U2AF1L4, FEM1A, TNS3, C19orf25, SBF2-AS1, RCOR2, AIFM3, GANAB,
CEBPA-DT, JADE1, PSENEN, CMIP, EEIG1, CATSPERQ, SLC52A2, LINC01730, HDHD3, VPS28, RNU1-38P, CORO6, TRIM71, INTS5, SNORA57, UQCC3, COL18A1-AS2, CSKMT, SLC12A4, RAI1, RETN, C11orf98, RNU6-497P, LGALS1, PLXNB1,
AP4E1, LDLR, B3GAT3, IKBKG, DGUOK-AS1, CD300A, CEND1, INO80B-WBP1, PRSS57, INO80B, LBHD1, CST3, WWTR1-IT1, ZC3H3, GLI1, MIR1284, HSD17B8, PDLIM2, LGALS8, FBXL6, FAAP20, NFATC3, RNY4P36, MIR1208, PTP4A1,
RPS29, METRN, SPHK1, RN7SKP175, DCST2, KIAA2013, PPP1R35, HEXB, LRR1, VAMP8, GGCX, DCST1, C1QL4, IFRD2, HSPB6, PSMD1, PROSER3, DVL1, ENC1, UBALD1, RACK1, ATOH8, IGFLR1, RPL36, RNU6-242P,
SLC25A10, GPR55, HNRNPLL, ATP8B1, ARHGEF17, SNORA21, RNA5SP429, CENPM, EMILIN1, BTBD19, SIAH2-AS1, RNA5SP441, ITGB2, LINC01554, CDC42EP1, RNASEH1, ZNF689, SMIM3, TNFAIP3, PLEC, MIR4750, TLE3, LINC01132, TAT-AS1, SLC26A6,
DUSP16, RNASEH1-DT, PRR35, ZNF22, STOML2, APOC2, GDPD3, EIF1, COL18A1, SLC7A5, MIR6807, LINC01503, ZNF276, LAG3, ZNRF3-AS1, MRPL49, DGAT1, SLCO4A1, IL27, SORL1, CIAO2B, CES2, DYNLT4, KHK, GPR132,
ACTN4, SHISA8, BICDL2, WDR74

Transcription factor: RXRA (retinoid X receptor alpha)
